# carbon-carbon lyase activity

Organism: Homo sapiens
Source: miEAA, miRPathDB GO Molecular function mature

microRNAs (10):
- hsa-miR-134-3p
- hsa-miR-548az-3p
- hsa-miR-548f-3p
- hsa-miR-548a-3p
- hsa-miR-6805-5p
- hsa-miR-222-3p
- hsa-miR-5680
- hsa-miR-548e-3p
- hsa-miR-548ar-3p
- hsa-miR-7114-5p
